Organism: Mus musculus
Source: TFLink, small-scale evidence

Targets (1):
- Eomes (eomesodermin): inferred by curator [TRRUST]; PMID 29087512, 18077589

Transcription factor: Pou4f2 (POU domain, class 4, transcription factor 2)
